PHOX2A
Homo sapiens, miEAA, miRTarBase mature

microRNAs (10):
- hsa-miR-1180-5p
- hsa-miR-122-5p
- hsa-miR-181a-5p
- hsa-miR-2467-3p
- hsa-miR-3158-5p
- hsa-miR-3678-3p
- hsa-miR-3936
- hsa-miR-6782-5p
- hsa-miR-7114-3p
- hsa-miR-7973
